Organism: Mus musculus
Source: CellMarker 2.0
Tissue: Liver
Condition: Liver metastasis

Marker genes (2):
- Bst2 (bone marrow stromal cell antigen 2): experiment (PMID 33398162)
- Siglech (sialic acid binding Ig-like lectin H): experiment (PMID 33398162)

Cell type: Plasmacytoid dendritic cell(pDC), Liver, Liver metastasis
Cell Ontology: CL:0000784
Papers: Liver metastasis restrains immunotherapy efficacy via macrophage-mediated T cell elimination. Nature medicine 2021 (PMID 33398162)
